Pithecopus azureus: curated Gene Ontology annotations
Source: UniProt-GOA
Evidence codes: EXP inferred from experiment; IDA direct assay

glycerophospholipid catabolic process (biological process, GO:0046475)
- C0HLL2 (Phospholipase A2): involved in, IDA PMID:31173792

extracellular region (cellular component, GO:0005576)
- P84948 (Tryptophyllin-T2-4): located in, EXP PMID:17696382
- P84949 (Tryptophyllin-T3-1): located in, EXP PMID:17696382
- P84960 (Novel peptide 3): located in, EXP PMID:17696382
- P84943 (Tryptophyllin-T2-2): located in, EXP PMID:17696382
- P84958 (Hyposin-H3): located in, EXP PMID:17696382
- P84935 ([Val1,Hyp2,Thr6]-bradykinyl-Gln,Ser): located in, EXP PMID:17120273
- P84957 (Hyposin-H5): located in, EXP PMID:17696382
- P85885 ([Hyp3]-bradykinin): located in, EXP PMID:17120273
- psn14 (Phylloseptin-Az6): located in, EXP PMID:17553595
- dpp-H4 (Dermaseptin-H4): located in, EXP PMID:17553595
- P85881 (Phylloseptin-Az1): located in, EXP PMID:17553595
- P84941 (Tryptophyllin-T2-5): located in, EXP PMID:17696382
- P84959 (Novel peptide 2): located in, EXP PMID:17696382
- P84951 (Novel peptide 1): located in, EXP PMID:17696382
- dpp-H3 (Dermaseptin-H3): located in, EXP PMID:17553595
- dpp-H5 (Dermaseptin-H5): located in, EXP PMID:17553595
- P84946 (Tryptophyllin-T2-6): located in, EXP PMID:17696382
- psn12 (Phylloseptin-Az4): located in, EXP PMID:17553595
- P84936 (Dermaseptin-H6): located in, EXP PMID:17553595
- P84942 (Tryptophyllin-T2-3): located in, EXP PMID:17696382
- pp-H1 (Phyllokinin-1): located in, EXP PMID:17120273
- trp-Pha-T1 (Tryptophyllin-T1): located in, EXP PMID:17696382
- P84953 (Tryptophyllin-T2-8): located in, EXP PMID:17696382
- P84950 (Tryptophyllin-T3-2): located in, EXP PMID:17696382
- pb-H2 (Probradykinin-2): located in, EXP PMID:17120273
- P84944 (Tryptophyllin-T2-9): located in, EXP PMID:17696382
- P85887 (Dermorphin): located in, EXP PMID:17696382
- P85882 (Phylloseptin-Az2): located in, EXP PMID:17553595
- P84954 (Hyposin-H1): located in, EXP PMID:17696382
- C0HLL2: located in, IDA PMID:31173792
- P84955 (Hyposin-H2): located in, EXP PMID:17696382
- P85883 (Phylloseptin-Az3): located in, EXP PMID:17553595
- pb-H1 (Probradykinin-1): located in, EXP PMID:17120273
- psn15 (Phylloseptin-Az7): located in, EXP PMID:17553595
- P84952 (Tryptophyllin-T2-1): located in, EXP PMID:17696382
- P84956 (Hyposin-H4): located in, EXP PMID:17696382
- psn13 (Phylloseptin-Az5): located in, EXP PMID:17553595

A2-type glycerophospholipase activity (molecular function, GO:0004623)
- C0HLL2: enables, IDA PMID:31173792
